Organism: Xenopus tropicalis
Source: Gene Ontology annotations
Aspect: molecular function
Evidence codes: IBA biological aspect of ancestor

Genes annotated directly: enables, IBA (4):
prkar2a, prkar2b, prkar1a, prkar1b

GO term: protein kinase A catalytic subunit binding
Binding to one or both of the catalytic subunits of protein kinase A.
Identifier: GO:0034236
Synonyms: PKA catalytic subunit binding
Parent terms: is a protein kinase binding; is a protein kinase A binding
